Organism: Aspergillus nidulans FGSC A4
Source: Gene Ontology annotations
Aspect: molecular function
Evidence codes: IEA electronic annotation

Genes annotated directly (1):
- ANIA_07632 (bifunctional alcohol dehydrogenase/S-(hydroxymethyl)glutathione dehydrogenase): enables, IEA

GO term: hydroxymethylfurfural reductase (NADH) activity
Catalysis of the reaction: 5-hydroxymethylfurfural + NADH + H+ = 2,5-bis-hydroxymethylfuran + NAD+.
Identifier: GO:0033833
Parent terms: is a oxidoreductase activity, acting on the CH-OH group of donors, NAD or NADP as acceptor
